microRNA set: GO0005876 spindle microtubule
Species: Homo sapiens
Database: miEAA, miRWalk GO mature

microRNAs (59):
hsa-miR-192-5p, hsa-miR-183-5p, hsa-miR-615-3p, hsa-miR-100-5p, hsa-miR-31-5p, hsa-miR-375-3p, hsa-miR-335-5p, hsa-miR-590-3p, hsa-miR-671-3p, hsa-miR-26b-5p, hsa-miR-101-3p, hsa-miR-320a-3p, hsa-miR-16-5p, hsa-miR-203a-3p, hsa-miR-708-5p, hsa-miR-1260b, hsa-miR-155-5p, hsa-miR-505-3p, hsa-miR-193b-3p, hsa-miR-186-5p, hsa-miR-7-5p, hsa-miR-92a-1-5p, hsa-miR-122-5p, hsa-miR-874-3p, hsa-miR-92a-3p,
hsa-miR-425-5p, hsa-miR-663a, hsa-miR-27b-3p, hsa-miR-1-3p, hsa-miR-877-5p, hsa-miR-30a-5p, hsa-miR-32-5p, hsa-let-7e-5p, hsa-miR-24-3p, hsa-miR-148b-3p, hsa-miR-1226-3p, hsa-miR-103a-3p, hsa-miR-193a-3p, hsa-miR-340-5p, hsa-miR-1301-3p, hsa-miR-124-3p, hsa-miR-149-5p, hsa-miR-10a-5p, hsa-miR-34a-5p, hsa-miR-93-5p, hsa-miR-21-5p, hsa-miR-548b-3p, hsa-miR-30c-5p, hsa-miR-125a-5p, hsa-miR-373-3p,
hsa-let-7b-5p, hsa-miR-328-3p, hsa-miR-215-5p, hsa-miR-324-5p, hsa-let-7a-5p, hsa-miR-484, hsa-miR-542-3p, hsa-miR-877-3p, hsa-miR-222-3p
